GO term: RNA polymerase III preinitiation complex assembly
Species: Gallus gallus
Database: Gene Ontology annotations
Description: The formation of a large multiprotein-DNA complex that self-assembles on a tRNA gene through the sequential recruitment of the general initiation factors that compose the preinitiation complex (PIC), (which includes BDP1, BRF1, TBP, TFIIIC in human). The PIC engages RNA polymerase III on its DNA template strand and sparks polymerization of the first few RNA nucleotides.
Identifier: GO:0070898
Synonyms: RNA polymerase III transcription PIC biosynthesis; RNA polymerase III transcription PIC formation; RNA polymerase III transcriptional preinitiation complex assembly; RNA polymerase III transcriptional preinitiation complex formation
Parent terms: is a transcription preinitiation complex assembly; part of transcription initiation at RNA polymerase III promoter
Aspect: biological process
Evidence codes: IBA biological aspect of ancestor

Genes annotated directly (1):
- BDP1 (B double prime 1, subunit of RNA polymerase III transcription initiation factor IIIB): involved in, IBA
